HSD17B10
Homo sapiens, miEAA, miRTarBase mature

microRNAs (6):
hsa-miR-124-3p, hsa-miR-34a-5p, hsa-miR-196b-5p, hsa-miR-92a-3p, hsa-miR-320a-3p, hsa-miR-877-3p
